# hematopoietic stem cell

Organism: Danio rerio
Source: Alliance of Genome Resources curated wild-type expression
Aspect: zebrafish anatomy

A stem cell from which all cells of the lymphoid and myeloid lineages develop, including blood cells and cells of the immune system.

Genes expressed here (31):
- ddx46 (DEAD-box helicase 46): (Larval:Day 4, RNA in situ) PMID:23635340
- abcg2a (ATP-binding cassette, sub-family G (WHITE), member 2a): (Adult, RT-PCR) PMID:17932252
- mgst1.2 (microsomal glutathione S-transferase 1.2): (Hatching:Long-pec, immunohistochemistry) PMID:29702404
- tagln (transgelin): (Hatching:Long-pec, RNA in situ) PMID:23990987
- myb (MYB proto-oncogene, transcription factor): (Larval:Day 5, RNA in situ) PMID:27457538; (Larval:Day 5, RNA in situ) PMID:26150473; 88 more
- alas2 (5'-aminolevulinate synthase 2): (Hatching:Long-pec, RNA in situ) PMID:23990987
- ncor2 (nuclear receptor corepressor 2): (Pharyngula:Prim-25, RNA in situ) PMID:25006126
- fzd5 (frizzled class receptor 5): (Hatching:Long-pec, RNA in situ) PMID:23990987
- ptger4a (prostaglandin E receptor 4 (subtype EP4) a): (Larval:Protruding-mouth, RT-PCR) PMID:17581586
- mcm10 (minichromosome maintenance 10 replication initiation factor): (Pharyngula:Prim-15, RNA in situ) PMID:37437546
- tcimb (transcriptional and immune response regulator b): (Pharyngula:Prim-25, RNA in situ) PMID:19684084
- tal1 (T-cell acute lymphocytic leukemia 1): (Pharyngula:Prim-25, RNA in situ) PMID:28266617; (Pharyngula:Prim-25, RNA in situ) PMID:17579187; 18 more
- lclat1 (lysocardiolipin acyltransferase 1): (Larval:Protruding-mouth, RNA in situ) PMID:22132109
- ptprc (protein tyrosine phosphatase receptor type C): (Pharyngula:Prim-15, RNA in situ) PMID:18417622; (Larval:Protruding-mouth, RNA in situ) PMID:18417622; 2 more
- ptger2a (prostaglandin E receptor 2a (subtype EP2)): (Larval:Protruding-mouth, RT-PCR) PMID:17581586
- dnmt3bb.1 (DNA methyltransferase 3 beta, tandem duplicate b.1): (Larval:Protruding-mouth, RNA in situ) PMID:24509247
- kdrl (kinase insert domain receptor like): (Pharyngula:Prim-25, RNA in situ) PMID:22120640; (Pharyngula:Prim-25, RNA in situ) PMID:17581586
- ikzf1 (IKAROS family zinc finger 1 (Ikaros)): (Larval:Day 4, RNA in situ) PMID:27402973
- nrp1a (neuropilin 1a): (Hatching:Long-pec, RNA in situ) PMID:23990987
- runx1 (RUNX family transcription factor 1): (Larval:Protruding-mouth, RNA in situ) PMID:30455199; (Pharyngula:Prim-15, RNA in situ) PMID:28877957; 29 more
- hbbe1.1 (hemoglobin beta embryonic-1.1): (Larval:Day 5, RNA in situ) PMID:25281506
- abcg2c (ATP-binding cassette, sub-family G (WHITE), member 2c): (Adult, RT-PCR) PMID:17932252
- snrnp70 (small nuclear ribonucleoprotein 70 (U1)): (Larval:Protruding-mouth, RT-PCR) PMID:21330472
- otpa (orthopedia homeobox a): (Pharyngula:Prim-25, RNA in situ) PMID:22120640
- mgst1.1 (microsomal glutathione S-transferase 1.1): (Hatching:Long-pec, immunohistochemistry) PMID:29702404
- gata1a (GATA binding protein 1a): (Hatching:Long-pec, RNA in situ) PMID:23990987; (Larval:Day 5, RNA in situ) PMID:25281506
- mybl2a (MYB proto-oncogene like 2a): (Pharyngula:Prim-25, RNA in situ) PMID:22120640
- npm1a (nucleophosmin 1a): (Adult, RT-PCR) PMID:20197555
- npm1b (nucleophosmin 1b): (Adult, RT-PCR) PMID:20197555
- mmp25b (matrix metallopeptidase 25b): (Pharyngula:Prim-25, RNA in situ) PMID:25074687; (Hatching:Long-pec, RNA in situ) PMID:25074687
- tbl3 (transducin beta like 3): (Hatching:Long-pec, RNA in situ) PMID:22659140; (Pharyngula:High-pec, RNA in situ) PMID:22659140

Identifier: ZFA:0009014
Synonyms: hemopoietic stem cell; HSC
Parent terms: is a anatomical entity; is a multi fate stem cell; part of hematopoietic system
